# positive regulation of 1-phosphatidyl-1D-myo-inositol 4,5-bisphosphate biosynthetic process

Organism: Caenorhabditis elegans
Source: Gene Ontology annotations
Aspect: biological process
Evidence codes: IMP mutant phenotype

Any process that activates or increases the frequency, rate or extent of 1-phosphatidyl-1D-myo-inositol 4,5-bisphosphate biosynthetic process.

Genes annotated directly (1):
- arf-6 (ADP-ribosylation factor 6): involved in, IMP PMID:22869721

Identifier: GO:1902648
Synonyms: positive regulation of 1-phosphatidyl-1D-myo-inositol 4,5-bisphosphate anabolism; positive regulation of 1-phosphatidyl-1D-myo-inositol 4,5-bisphosphate biosynthesis; positive regulation of 1-phosphatidyl-1D-myo-inositol 4,5-bisphosphate formation; positive regulation of 1-phosphatidyl-1D-myo-inositol 4,5-bisphosphate synthesis; up regulation of 1-phosphatidyl-1D-myo-inositol 4,5-bisphosphate anabolism; up regulation of 1-phosphatidyl-1D-myo-inositol 4,5-bisphosphate biosynthesis
Parent terms: is a positive regulation of phospholipid biosynthetic process; is a regulation of 1-phosphatidyl-1D-myo-inositol 4,5-bisphosphate biosynthetic process
Regulates: positively regulates 1-phosphatidyl-1D-myo-inositol 4,5-bisphosphate biosynthetic process
